GO term: cell cycle G1/S phase transition
Organism: Homo sapiens
Source: Gene Ontology annotations
Aspect: biological process
Evidence codes: IDA direct assay; IMP mutant phenotype
The cell cycle process by which a cell in G1 phase commits to S phase.
Identifier: GO:0044843
Parent terms: is a cell cycle phase transition
Child terms with annotated genes: G1/S transition of mitotic cell cycle (70)

Genes annotated directly (4):
- CCNA2 (cyclin A2): involved in, IDA PMID:1312467
- HINFP (histone H4 transcription factor): involved in, IMP (part of cell cycle G1/S phase transition) PMID:15988025
- MAP3K11 (mitogen-activated protein kinase kinase kinase 11): involved in, IMP PMID:15258589
- NPAT (nuclear protein, coactivator of histone transcription): involved in, IMP PMID:15988025

Further genes annotated to more specific terms (68):
- ACVR1B (activin A receptor type 1B)
- BCAT1 (branched chain amino acid transaminase 1)
- CACUL1 (CDK2 associated cullin domain 1)
- CAMK2A (calcium/calmodulin dependent protein kinase II alpha)
- CCNA1 (cyclin A1)
- CCNB1 (cyclin B1)
- CCNB2 (cyclin B2)
- CCNB3 (cyclin B3)
- CCND1 (cyclin D1)
- CCND2 (cyclin D2)
- CCND3 (cyclin D3)
- CCNE1 (cyclin E1)
- CCNE2 (cyclin E2)
- CCNF (cyclin F)
- CCNG1 (cyclin G1)
- CCNG2 (cyclin G2)
- CCNI (cyclin I)
- CCNI2 (cyclin I family member 2)
- CCNJ (cyclin J)
- CCNJL (cyclin J like)
- CCNO (cyclin O)
- CCNP (cyclin P)
- CDC25A
- CDC34
- CDC7
- CDK1 (cyclin dependent kinase 1)
- CDK2 (cyclin dependent kinase 2)
- CDK3 (cyclin dependent kinase 3)
- CDK4 (cyclin dependent kinase 4)
- CDK6 (cyclin dependent kinase 6)
- CDKN1A (cyclin dependent kinase inhibitor 1A)
- CDKN1B (cyclin dependent kinase inhibitor 1B)
- CDKN3 (cyclin dependent kinase inhibitor 3)
- CUL1 (cullin 1)
- CUL2 (cullin 2)
- CUL4A (cullin 4A)
- CUL4B (cullin 4B)
- CUL5 (cullin 5)
- DBF4 (DBF4-CDC7 kinase regulatory subunit)
- E2F3 (E2F transcription factor 3)
- EIF4E (eukaryotic translation initiation factor 4E)
- EIF4EBP1 (eukaryotic translation initiation factor 4E binding protein 1)
- FBXO43 (F-box protein 43)
- GPR132 (G protein-coupled receptor 132)
- GSPT1
- KHDRBS1 (KH RNA binding domain containing, signal transduction associated 1)
- LATS1 (large tumor suppressor kinase 1)
- LATS2 (large tumor suppressor kinase 2)
- MNAT1 (MNAT1 component of CDK activating kinase)
- MYC (MYC proto-oncogene, bHLH transcription factor)
- PHF8 (PHD finger protein 8)
- PIAS1 (protein inhibitor of activated STAT 1)
- PIM2 (Pim-2 proto-oncogene, serine/threonine kinase)
- PLK2 (polo like kinase 2)
- PLK3 (polo like kinase 3)
- POLE (DNA polymerase epsilon, catalytic subunit)
- PPP6C (protein phosphatase 6 catalytic subunit)
- RBX1 (ring-box 1)
- RCC1 (regulator of chromosome condensation 1)
- RPS6KB1 (ribosomal protein S6 kinase B1)
- SKP1 (S-phase kinase associated protein 1)
- SKP2 (S-phase kinase associated protein 2)
- SPDYA
- TRIM71 (tripartite motif containing 71)
- USP26 (ubiquitin specific peptidase 26)
- USP29 (ubiquitin specific peptidase 29)
- USP37 (ubiquitin specific peptidase 37)
- ZNF324 (zinc finger protein 324)
